Organism: Homo sapiens
Source: miEAA, NPInter precursor

microRNAs (4):
hsa-mir-148a, hsa-mir-6807, hsa-mir-148b, hsa-mir-194-2

microRNA set: CCT6A
